Relations of Homo sapiens OR10J1 in curated interaction databases, through Pathway Commons

OR10J1 interacts with TRAF6 (IntAct) [PMID 17353931].